signal transduction by protein phosphorylation
Mus musculus, miEAA, miRPathDB GO Biological process mature

microRNAs (5):
mmu-miR-466b-5p, mmu-miR-466o-5p, mmu-miR-466c-5p, mmu-miR-135a-5p, mmu-miR-135b-5p
